# L1 arrest WBPhenotype:0000081

Organism: Caenorhabditis elegans
Source: WormEnrichr library RNAi Phenotypes WormBase 2018
Set type: genes associated with a phenotype

Genes (60):
acn-1, acs-1, act-5, ama-1, ascc-1, asna-1, C27A2.12, chaf-2, chd-3, chp-1, cox-6A, dpl-1, egl-18, eif-1, elo-5, elt-2, eps-8, fkh-2, fzr-1, homt-1, hpo-26, hsp-1, let-418, let-767, lin-37,
lin-54, lin-9, mdt-15, mep-1, mig-6, mlt-11, pdi-6, pes-1, pfas-1, prx-12, prx-13, prx-19, prx-5, prx-6, pxl-1, R05D3.8, rfp-1, rpl-19, rpl-22, rps-8, rpsa-1, sca-1, sep-1, skr-10, skr-7,
skr-8, skr-9, sptl-1, T24D5.4, tbx-2, ubc-1, ubc-9, vha-6, wts-1, Y71G12B.30
